Organism: Homo sapiens
Source: Harmonizome
Phenotype-causing gene mutations of human phenotypes from disease knowledgebases

KANSL1, MAGEL2, NDN, SMS, SNRPN, VPS13B (narrow palm; For children from birth to 4 years of age, the palm width is more than 2 SD below the mean; for children from 4 to 16 years of age the palm width is below the 5th centile; or, the width of the palm appears disproportionately narrow for its length. (Human Phenotype Ontology, HP_0004283))
COL7A1, DSP (mitten deformity; Fusion of the hands and feet by a thin membrane of skin (scarring) seen in forms of dystrophic epidermolysis bullosa and leading to a mitten hand deformity. (Human Phenotype Ontology, HP_0004057))
RUNX2 (osteoporosis of vertebrae; Osteoporosis affecting predominantly the vertebrae. (Human Phenotype Ontology, HP_0005625))
ADAMTS10, FBN1 (broad skull; Increased width of the skull. (Human Phenotype Ontology, HP_0002682))
FGF10, FGFR2, FGFR3 (coronal hypospadias; A mild form of hypospadias in which the urethra opens just under the corona glandis. (Human Phenotype Ontology, HP_0008743))
LMNA, ZMPSTE24 (epidermal hyperkeratosis)
D2HGDH, IDH2 (d-2-hydroxyglutaric aciduria; An 2-hydroxyglutaric aciduria that involves developmental delay, seizures, weak muscle tone (hypotonia), and abnormalities in the largest part of the brain (the cerebrum), which controls many important functions such as muscle movement, speech, vision, thinking, emotion, and memory. (Human Disease Ontology, DOID_0050575))
GJC2, KIF1C, PLP1, UCHL1 (titubation; Nodding movement of the head or body. (Human Phenotype Ontology, HP_0030187))
ANKH (polyarticular chondrocalcinosis)
EYA1, SIX1, TFAP2A (branchial anomaly; Congenital developmental defect arising from the primitive branchial apparatus. (Human Phenotype Ontology, HP_0009794))
HSD11B2, KIF1B, RET, SDHB, SDHD, VHL (hypertensive retinopathy)
ANK2, HCN4, PRKAG2, SCN5A (sinus bradycardia; Bradycardia related to a mean resting sinus rate of less than 50 beats per minute. (Human Phenotype Ontology, HP_0001688))
ANOS1 (leydig cell insensitivity to gonadotropin)
ABCD3, PEX1, PEX5 (intrahepatic biliary dysgenesis)
FLNA (irregular metacarpals; Irregular morphology of one or more metacarpal bones. (Human Phenotype Ontology, HP_0006160))
SEC23A (forehead hyperpigmentation)
MMADHC, SACS, VAMP1 (spastic ataxia)
HADH (hypoglycemic encephalopathy; Brain damage related to a lowering of blood glucose below a critical level (around 30 mg/dl), which may lead to confusion, lethargy and delirium followed by seizures and coma. Prolonged hypoglycemia may lead to irreversible brain damage. (Human Phenotype Ontology, HP_0006929))
MAFB, OCRL (wrist swelling)
COL1A1, COL1A2, NOTCH2, ZBTB20 (basilar impression; Abnormal elevation of the floor of the posterior fossa including occipital condyles and foramen magnum. (Human Phenotype Ontology, HP_0005758))
LBR, SOX18 (palmar telangiectasia; The presence of telangiectases on the skin of palm of hand. (Human Phenotype Ontology, HP_0100869))
WNT7A (aplastic pubic bones)
CREBBP, MGAT2, NOG, THOC6, ZEB2 (low hanging columella; Columella extending inferior to the level of the nasal base, when viewed from the side. (Human Phenotype Ontology, HP_0009765))
LMX1B (lester's sign; A zone of darker pigmentation around the central part of the iris with a roughly cloverleaf or flower shape. (Human Phenotype Ontology, HP_0009781))
GNAI3, PLCB4 (speech articulation difficulties; Impairment in the physical production of speech sounds. (Human Phenotype Ontology, HP_0009088))
FLVCR1, MFN2, POLG, RNF170, TBP (positive romberg sign; The patient stands with the feet placed together and balance and is asked to close his or her eyes. A loss of balance upon eye closure is a positive Romberg sign and is interpreted as indicating a deficit in proprioception. (Human Phenotype Ontology, HP_0002403))
TRPS1 (chin with horizontal crease; Horizontal crease or fold situated below the vermilion border of the lower lip and above the fatty pad of the chin, with the face at rest. (Human Phenotype Ontology, HP_0011823))
CHST3, GPC6, SLC26A2 (limited elbow flexion)
CHRNG (dysplastic patella)
ACVRL1, ENG (nail bed telangiectasia; Telangiectases in the area of the nails. (Human Phenotype Ontology, HP_0001232))

Collection: HPO Gene-Disease Associations
